# Human enterovirus 94 VP3

Organism: Homo sapiens
Source: Enrichr library Virus-Host PPI P-HIPSTer 2020
Set type: human proteins that interact, or are predicted to interact, with a virus or viral protein
Resource: http://phipster.org/

Genes (25):
A2M, SRC, YWHAB, CFHR2, YWHAH, CSNK2A1, YWHAG, YWHAQ, FBLN7, YWHAZ, SFN, GRB2, CFHR4, ICAM1, STAT1, EP300, CD55, FN1, YWHAE, NPM1, CSMD2, APP, SRPX, STAT3, BRCA1
